Organism: Homo sapiens
Source: Harmonizome dataset GeneSigDB Published Gene Signatures
Set type: PubMedID
Association: gene-PubMedID associations by PubMedID of publication reporting gene signature
Measurement: association by data aggregation

Genes (7):
- AQP3 (aquaporin 3 (Gill blood group))
- CCNG2 (cyclin G2)
- CEP68 (centrosomal protein 68)
- KLHL24 (kelch like family member 24)
- PDCD4 (programmed cell death 4)
- PELI1 (pellino E3 ubiquitin protein ligase 1)
- TMT1A (thiol methyltransferase 1A)

Set: 17145885-Table1a
Study: PMID:17145885
Link: http://genesigdb.org/genesigdb/signaturedetail.jsp?signatureId=17145885-Table1a
